# AAGCUCU

Organism: Homo sapiens
Source: miEAA, miRBase Seed family mature

microRNAs (1):
hsa-miR-6796-3p
